Organism: Rattus norvegicus
Source: Alliance of Genome Resources disease annotations
Evidence codes: IEA electronic annotation

Associated genes (1):
- Dnaaf11 (dynein axonemal assembly factor 11): implicated via orthology, IEA based on DNAAF11 (Hsa), Dnaaf11 (Mmu)

Disease: primary ciliary dyskinesia 19
A primary ciliary dyskinesia that is characterized by autosomal recessive inheritance with outer and inner dynein arm defect, chronic sinopulmonary infections, asthenospermia, and immotile cilia and has material basis in homozygous mutation in the LRRC6 gene on chromosome 8q24.
Identifier: DOID:0110608
Synonyms: CILD19; DNAAF11-RELATED CONDITION; primary ciliary dyskinesia 19 with or without situs inversus
Parent terms: is a primary ciliary dyskinesia
